Organism: Mus musculus
Source: miEAA, GO Annotations indirect mature

microRNAs (19):
- mmu-miR-181a-5p
- mmu-miR-223-3p
- mmu-miR-26a-5p
- mmu-miR-3076-5p
- mmu-miR-329-3p
- mmu-miR-335-3p
- mmu-miR-362-3p
- mmu-miR-466d-5p
- mmu-miR-466f-3p
- mmu-miR-466i-5p
- mmu-miR-466k
- mmu-miR-466l-5p
- mmu-miR-466q
- mmu-miR-467f
- mmu-miR-493-3p
- mmu-miR-669b-5p
- mmu-miR-669c-3p
- mmu-miR-7b-5p
- mmu-miR-9-5p

microRNA set: regulation of establishment of planar polarity (GO:0090175)
